# negative regulation of optical nerve axon regeneration

Organism: Rattus norvegicus
Source: Gene Ontology annotations
Aspect: biological process
Evidence codes: IEA electronic annotation; ISO sequence orthology

Any process that stops, prevents or reduces the frequency, rate or extent of optical nerve axon regeneration.

Genes annotated directly (1):
- Rtca (RNA 3'-terminal phosphate cyclase): involved in, IEA; ISO

Identifier: GO:1905592
Synonyms: down regulation of optical nerve axon regeneration; down-regulation of optical nerve axon regeneration; downregulation of optical nerve axon regeneration
Parent terms: is a negative regulation of axon regeneration; is a regulation of optical nerve axon regeneration
Regulates: negatively regulates optical nerve axon regeneration
